Disease: autosomal recessive intellectual developmental disorder 3
Species: Xenopus laevis
Database: Alliance of Genome Resources disease annotations
Description: An autosomal recessive intellectual developmental disorder that has material basis in homozygous mutation in the CC2D1A gene on chromosome 19p13.
Identifier: DOID:0081179
Synonyms: CC2D1A-RELATED CONDITION; CC2D1A-RELATED DISORDERS; INTELLECTUAL DISABILITY, AUTOSOMAL RECESSIVE 3; mental retardation, autosomal recessive 3; MRT3
Parent terms: is a autosomal recessive intellectual developmental disorder
Evidence codes: IEA electronic annotation

Associated genes (1):
- cc2d1a.L (coiled-coil and C2 domain containing 1A L homeolog): implicated via orthology, IEA based on CC2D1A (Hsa)
